# CDKN1C

Organism: Homo sapiens
Source: Harmonizome dataset MSigDB Cancer Gene Co-expression Modules
Set type: co-expressed gene
Association: gene-gene associations by co-expression of genes across collections of microarray samples
Measurement: gene expression by microarray or RNA-seq

cyclin-dependent kinase inhibitor 1C (p57, Kip2). This gene is imprinted, with preferential expression of the maternal allele. The encoded protein is a tight-binding, strong inhibitor of several G1 cyclin/Cdk complexes and a negative regulator of cell proliferation. Mutations in this gene are implicated in sporadic cancers and Beckwith-Wiedemann syndorome, suggesting that this gene is a tumor suppressor candidate. Three transcript variants encoding two different isoforms have been found for this gene. [provided by RefSeq, Oct 2010] (NCBI Entrez Gene Database, 1028)

Genes (27):
ADAM12, ALPP, CAPN6, CDKN1C, CRH, CYP19A1, EGFL6, GCM1, GDF15, GH2, HSD17B1, HSD3B1, KISS1, LEP, MAFF, MAN1C1, PAPPA2, PSG1, PSG2, PSG3, PSG4, PSG5, PSG7, PSG9, SEMA3B,
SVEP1, TIMP2

Link: http://www.broadinstitute.org/gsea/msigdb/cards/GNF2_CDKN1C
